AFF3
Homo sapiens, miEAA, miRTarBase mature

microRNAs (15):
hsa-miR-3177-5p hsa-miR-7111-3p hsa-miR-6512-3p hsa-miR-7703 hsa-miR-508-5p hsa-miR-4793-3p hsa-miR-6881-3p hsa-miR-6867-5p hsa-miR-6780a-3p hsa-miR-4252 hsa-miR-6720-5p hsa-miR-766-3p hsa-miR-1227-3p hsa-miR-574-5p hsa-miR-6849-3p
